Subiculum, ventral part
Mus musculus, Enrichr library Allen Brain Atlas

Set type: genes expressed above or below the brain average in a brain structure
Resource: http://www.brain-map.org/

Up-regulated or higher (301):
Cmbl Tle3 L2hgdh Ripor2 Nfu1 Gmip Atxn7l1 Efna3 Kctd6 Ocrl Srsf7 Lysmd4 Vkorc1l1 Foxn2 Syt17 Xrcc6 Usp53 Zhx3 Ccn3 Dars1 Siglecg Mrpl55 OR13C8 Chrna5 Larp1
Flad1 Mcm7 Abca8b Fam149b Llgl2 Slc10a7 Eed Crnkl1 Zbtb16 ZNF280B Rph3al Wdr13 Pth2r Slc8a1 Grp Rgs3 Gpr176 Ergic1 Slc2a10 Gdf5 Cpsf4 Rspo3 Fem1a Snrnp27 Wrap53
Tmem247 Stom Cep55 Fbf1 Rab26 Prg2 Gpd2 Usp24 Erap1 A1cf C3ORF14 Hsh2d Nppc Uncx Ust Tnrc6c Cpsf6 Snx25 Tek Rxfp1 Tceal5 Samd7 Ptpru Fbln2 Rftn1
Akirin1 Rpa1 Saa1 Cd68 Npr3 Med12 Trpv6 Nudt14 Acvr2a Chst8 Apex1 P4ha2 Entr1 Pxdn Dsc3 Lag3 Lrrc32 Ppp1r15b Armc9 Aacs Moxd1 Orc2 Tex10 Lima1 Sec16a
Sorbs1 Exosc6 Cldn9 Macrod2 Gmpr2 St3gal1 Pcf11 Pcsk5 Efna1 Gpr161 Cyp8b1 Trpc4 Ash1l Pde11a Lhx2 Slc9a4 Nrp1 Dock4 Mapk7 Ssbp2 Irx6 Grin2d Fosl2 ZNF226 Adgra1
Cpt1c Thbs3 Kif23 B3galt2 Aasdh Trpc5 Myadm Fbxl6 Ngf Cpne2 Zfp560 C12ORF57 Setd4 Ammecr1l Ywhab Traip Agbl4 Cnih3 Gosr1 Tarm1 Socs2 Lmo7 Ptprg Slc4a10 Ctsg
Wdsub1 Mmp16 Gpkow Chchd6 Ndst3 ZNF648 Hand1 Tfr2 Mdga2 Myo9b Ptges3l Myct1 Parp14 Ptpdc1 Cebpa Bmal2 Cobll1 Prpf38a Ubxn2b Plscr3 Glis1 Ddx54 Dscaml1 Ctdp1 Tfdp1
Tmem150c Nkain2 Ckap2 Pde9a Ppp4r3b Notum Kpna3 Lman2l Slc52a2 Foxd1 Gata3 Prpf39 L3mbtl3 Siral2 Pou2af3 C4ORF33 Tbc1d7 Gins3 Opn1sw Snx5 Uimc1 Ptcra Mmadhc Megf8 Tbc1d19
Med24 St6galnac3 Fibcd1 Abhd14b Mrps31 Mdp1 Mpdu1 Fam120c Tmem100 Akap1 Ltn1 Yme1l1 Haus8 Nmd3 Fancg Dab2ip Lpar3 Gpn1 Ern2 Opn4 Txndc15 Ager Crim1 Osbpl6 Pole4
Cdh20 Ca12 Colgalt1 Coq4 Edar Fyco1 Tfpt Zfp706 Parm1 Dcn C6ORF141 Sstr1 Gpsm3 Lpl Elk1 Fbn2 Ncbp1 Thra Rchy1 Srp14 Hemk2 Bmp4 Pcgf1 Spink8 Dbt
Mkln1 Podnl1 Fetub Ak4 Gpr21 Zdhhc6 Col23a1 Lhfpl1 Ptx3 Cdrt4 Arsa Entrep2 Extl1 Cyb5r1 Lrtm1 Chrd Zbtb33 Eif2ak3 Os9 Slc9a2 Tnfaip8l3 Zxdc Slc4a7 Prdm10 Ykt6
KIAA1598 Dio3 Zfp593 Ar Zfp90 Adam10 Ubiad1 Nxnl1 Clec1b Grhl1 Zc3h14 Adcy6 Taf1a Chmp1a Ftsj3 Atg10 Chl1 Dr1 Usp10 Rspo2 Fras1 Ddx25 Lpcat3 Hic1 C1ORF116
Ddah2

Down-regulated or lower (300):
Aass, Abcc12, Abhd4, Acbd3, Actr5, Acyp2, Adamts10, Agtrap, Aicda, Aif1, Akap12, Akna, Aldh1a2, Angpt4, Ankfn1, Ano10, Anxa1, Anxa5, Arhgap36, Arhgef15, Arhgef40, Arl9, Arrdc5, Asf1a, Atoh1,
Atp1b3, Bean1, Bpnt2, C11ORF94, C15ORF26, C16ORF52, C20ORF141, C6ORF118, Cacng4, Casq2, Cavin4, Cd14, Cdh23, Cdkn3, Cdr2, Cebpg, Chd7, Chodl, Chrna9, Chrne, Cldn12, Clec14a, Col15a1, Col4a5, Cpsf2,
Cpxm1, Creb3l1, Cryba2, Cst8, Gip, Ctnnal1, Ctrl, Cyb5d1, Cyp27a1, Cyth4, Dck, Dcst1, Ddr1, Derl3, Dhrs13, Dlec1, Dnmt3b, Dock11, Dok7, Edil3, Efhc2, Egr4, Endog, Enpep, Enpp2,
Enpp4, F11, Fads6, FAM127A, Fam149a, Fam163a, Fam184a, Fam3b, Fam78b, Fastkd3, Fermt3, Fgf18, Fgf23, Fhod3, Foxj1, Fpr2, Frs3, Fxyd4, Gemin6, Gfral, Gimap1-gimap5, Gjc3, Gk2, Gkap1, Glb1l,
Gli1, Glra1, Glra4, Gmnn, Gnb3, Golgb1, Gpr139, Gpr153, Grid2ip, Gtpbp10, H1f6, Hacl1, Hapln2, Haus1, Hbp1, Hck, Hcn3, Helq, Hhatl, Hjv, Hmgcll1, Iah1, Immp2l, Impdh1, Inpp5a,
Iqcf1, Isl1, Itga3, Itgad, Itgal, Itgav, Itgax, Itgb1, Itpkb, Jak3, Kcnh2, Kcnj10, Kif17, Kirrel2, Klhl25, Klk6, Klrg2, Kyat1, Lgi3, Lingo4, Lipa, Lipf, Lmod2, LOC101929327, Lrig1,
Lrp2bp, Lrrc10, Lrrc10b, Lrrc20, Lrtm2, Lss, Ltc4s, Mab21l1, Mapk12, Ebf3, Mavs, Meox2, Metrn, Mill2, Mmel1, Mmp7, Mrgprg, Ms4a8a, Msi1, Musk, Mxra8, Myo10, Myo6, Nanos3, Ninj2,
Nodal, Nog, Nos2, Nova1, Or10a2, Or10v1, Or1m1, OR3A3, Or52h1, Otop3, Padi2, Pank2, Pappa, Pappa2, Paqr7, Pcolce2, Pcsk6, Pcyt1a, Pdp2, Pdyn, Phactr4, Pip5kl1, Pknox1, Plaat1, Plb1,
Plbd2, Plcl1, Pld5, Plod1, Plp2, Postn, Ppm1n, Ppp1r3f, Ppp4r1, Ppy, Prpsap2, Psmg2, Pym1, Rbm27, REG1B, Relb, Rinl, Rnf152, Rrad, Rspo1, Sack1e, Scg2, Scgb3a1, Scn10a, Scn4b,
Scrn2, Scrt2, Sdsl, Sema7a, Serpind1, Serpinf1, Shox2, Sigirr, Sit1, Sla2, Slc1a7, Slc23a3, Slc25a15, Slc25a25, Slc25a34, Slc30a10, SLC35E2B, Slc38a2, Slc39a14, Slc4a9, Slc6a19, Slc7a10, Slc8a3, SLCO1B3, Sox13,
Spast, Spats1, Spint4, Srebf1, Stag2, Steap2, Stk36, STRA13, Styxl2, Sufu, Sv2c, Taok2, TAS2R16, Tbx2, Tchp, Tigd4, Timm8a1, Timp1, Tjp3, Tlr2, Tlr3, Tmc7, Tmco1, Tmem145, Tmx3,
Tpo, Trim21, TSSK1B, Ttk, Ttc36, Ttf2, Tubb1, Ubxn2a, UGT1A4, Ugt8a, Usp42, Uts2, Vat1, Vsig10, Vwa5b2, Wdfy4, Zdhhc22, Zfhx3, Zfp276, Zfp521, Zic5, ZNF205, ZNF251, Zp3, Zswim5
